# chemical compound accumulation: decreased (CTP)

Organism: Saccharomyces cerevisiae S288C
Source: Saccharomyces Genome Database phenotype annotations

Genes whose perturbation gives this phenotype (3):
- URA7 (CTP synthase URA7): null, classical genetics PMID:8121398
- MET7 (tetrahydrofolate synthase): null, classical genetics, 10% decrease in CTP levels PMID:31647103
- URA8 (CTP synthase URA8): null, classical genetics PMID:8121398

Parent terms: is a chemical compound accumulation: decreased
